GO term: asparagine synthase (glutamine-hydrolyzing) activity
Species: Schizosaccharomyces pombe
Database: Gene Ontology annotations
Description: Catalysis of the reaction: ATP + L-aspartate + L-glutamine = AMP + diphosphate + L-asparagine + L-glutamate.
Identifier: GO:0004066
Parent terms: is a carbon-nitrogen ligase activity, with glutamine as amido-N-donor
Aspect: molecular function
Evidence codes: IBA biological aspect of ancestor; IEA electronic annotation

Genes annotated directly (1):
- asn1 (asparagine synthetase): enables, IEA; IBA
